Organism: Homo sapiens
Source: Human Reference Atlas ASCT+B tables
Organ: allen brain
References: Siletti, Kimberly et al. 2022. "Transcriptomic diversity of cell types across the adult human brain." bioRxiv. https://doi.org/10.1101/2022.10.12.511898; https://doi.org/10.1101/2022.10.12.511898

Gene markers (3):
ADAMTS9-AS2 ADGRG6 PROM1

Cell type: MGE_250, allen brain
Located in: cerebral cortex
